Organism: Mus musculus
Source: Gene Ontology annotations
Aspect: molecular function
Evidence codes: IDA direct assay; IEA electronic annotation; IMP mutant phenotype; ISO sequence orthology; ISS sequence or structural similarity

Genes annotated directly (10):
- Brd1 (bromodomain containing 1): contributes to, IEA; ISO
- Brpf3 (bromodomain and PHD finger containing, 3): contributes to, IEA; ISO
- Gtf3c4 (general transcription factor IIIC, polypeptide 4): enables, IEA; ISO
- Ing4 (inhibitor of growth family, member 4): contributes to, ISS; IEA; ISO
- Jade1 (jade family PHD finger 1): contributes to, ISS; IEA; ISO
- Jade2 (jade family PHD finger 2): contributes to, ISS; ISO
- Kat6a (K(lysine) acetyltransferase 6A): enables, ISS; ISO
- Kat6b (K(lysine) acetyltransferase 6B): enables, ISO
- Kat7 (K(lysine) acetyltransferase 7): enables, IMP PMID:21149574; IDA PMID:21753189; IDA PMID:31827282; ISS; 2 more
- Meaf6 (MYST/Esa1-associated factor 6): contributes to, ISS; IEA; ISO

Complexes and other annotated entities (1):
- PCAF-containing ATAC complex: enables, ISS

GO term: histone H3K14 acetyltransferase activity
Catalysis of the reaction: acetyl-CoA + histone H3 L-lysine (position 14) = CoA + histone H3 N6-acetyl-L-lysine (position 14).
Identifier: GO:0036408
Synonyms: histone acetylase activity (H3-K14 specific); histone acetyltransferase activity (H3-K14 specific); histone H3-K14 acetyltransferase activity; histone lysine N-acetyltransferase activity (H3-K14 specific)
Parent terms: is a histone H3 acetyltransferase activity
